# 18362358-Table4

Organism: Homo sapiens
Source: Enrichr library GeneSigDB
Set type: gene signatures transcribed from tables of published papers
Resource: https://pubmed.ncbi.nlm.nih.gov/22110038/

Genes (24):
- ALDH6A1 (aldehyde dehydrogenase 6 family member A1)
- ARFIP1 (ARF interacting protein 1)
- ARV1 (ARV1 fatty acid homeostasis modulator)
- ASXL2 (ASXL transcriptional regulator 2)
- CARD8 (caspase recruitment domain family member 8)
- CREBL2 (cAMP responsive element binding protein like 2)
- ECHDC1 (ethylmalonyl-CoA decarboxylase 1)
- GTF2H1 (general transcription factor IIH subunit 1)
- HACE1 (HECT domain and ankyrin repeat containing E3 ubiquitin protein ligase 1)
- HERC6 (HECT and RLD domain containing E3 ubiquitin protein ligase family member 6)
- HSDL2 (hydroxysteroid dehydrogenase like 2)
- JUN (Jun proto-oncogene, AP-1 transcription factor subunit)
- LARS1 (leucyl-tRNA synthetase 1)
- MCL1 (MCL1 apoptosis regulator, BCL2 family member)
- MSH2 (mutS homolog 2)
- OMA1 (OMA1 zinc metallopeptidase)
- PDCD6IP (programmed cell death 6 interacting protein)
- PNN (pinin, desmosome associated protein)
- RAD51C (RAD51 paralog C)
- RHOT1 (ras homolog family member T1)
- SLC35A1 (solute carrier family 35 member A1)
- SLC35B3 (solute carrier family 35 member B3)
- TIA1 (TIA1 cytotoxic granule associated RNA binding protein)
- UGP2 (UDP-glucose pyrophosphorylase 2)

Study: PMID:18362358
